# WAY-238418

Organism: Homo sapiens
Source: Probes & Drugs

Targets (6):
- ALDH1A1 (aldehyde dehydrogenase 1 family member A1): biochemical pActivity 4.4
- NPC1 (NPC intracellular cholesterol transporter 1): biochemical pActivity 5.45
- KDM4E (lysine demethylase 4E): biochemical pActivity 4.6
- TSHR (thyroid stimulating hormone receptor): biochemical pActivity 5.2
- RAB9A (RAB9A, member RAS oncogene family): biochemical pActivity 5.25
- HSD17B10 (hydroxysteroid 17-beta dehydrogenase 10): biochemical pActivity 4.6
